proton-transporting ATP synthase activity, rotational mechanism
Caenorhabditis elegans, Gene Ontology annotations

Enables the synthesis of ATP from ADP and phosphate by the transfer of protons from one side of a membrane to the other by a rotational mechanism driven by a gradient according to the reaction: ADP + phosphate + 5 H+(out) => ATP + H2O + 4 H+(in).

Identifier: GO:0046933
Synonyms: hydrogen ion transporting ATP synthase activity, rotational mechanism
Parent terms: is a proton channel activity; is a ligase activity
Aspect: molecular function
Evidence codes: IBA biological aspect of ancestor; IEA electronic annotation

Genes annotated directly (3):
- R05D3.6 (Putative ATP synthase subunit epsilon, mitochondrial): enables, IEA
- ZC262.5 (Putative ATP synthase subunit epsilon, mitochondrial): enables, IEA
- T26E3.7 (ATPase F1/V1/A1 complex alpha/beta subunit nucleotide-binding domain-containing protein): enables, IEA

Genes annotated directly: contributes to, IBA (8):
atp-5, asb-1, asg-1, asg-2, atp-6, R53.4, asb-2, R04F11.2

Genes annotated directly: contributes to, IBA | enables, IEA (6):
- atp-1 (ATP synthase subunit alpha, mitochondrial)
- atp-2 (ATP synthase subunit beta, mitochondrial)
- atp-3 (Oligomycin sensitivity conferral protein)
- F58F12.1 (ATP synthase subunit delta, mitochondrial)
- hpo-18 (ATP synthase subunit epsilon, mitochondrial)
- Y69A2AR.18 (F-ATPase gamma subunit)
